Organism: Xenopus tropicalis
Source: Gene Ontology annotations
Aspect: biological process
Evidence codes: ISS sequence or structural similarity

Genes annotated directly (1):
- atat1 (alpha tubulin acetyltransferase 1): acts upstream of or within, ISS

GO term: alpha-tubulin acetylation
The addition of an acetyl group to the lysine 40 residue of alpha-tubulin.
Identifier: GO:0071929
Parent terms: is a internal peptidyl-lysine acetylation
